# Prenyltransferase alpha subunit repeat containing (PTAR)

Organism: Homo sapiens
Source: HGNC gene groups

Members (3):
- FNTA (farnesyltransferase, CAAX box, subunit alpha)
- PTAR1 (protein prenyltransferase alpha subunit repeat containing 1)
- RABGGTA (Rab geranylgeranyltransferase subunit alpha)

Identifier: HGNC group 687
